Organism: Homo sapiens
Source: miEAA, NPInter mature

microRNAs (2):
- hsa-miR-3184-5p
- hsa-miR-423-3p

microRNA set: AZGP1
